Disease: hypertrophic cardiomyopathy 11
Species: Homo sapiens
Database: Alliance of Genome Resources disease annotations
Description: A familial hypertrophic cardiomyopathy that has material basis in heterozygous mutation in the ACTC1 gene on chromosome 15q14.
Identifier: DOID:0110317
Synonyms: cardiomyopathy familial hypertrophic 11; CMH11
Parent terms: is a familial hypertrophic cardiomyopathy
Evidence codes: IAGP association of genotype and phenotype; IEA electronic annotation

Associated genes (3):
- ACTB (actin beta): implicated via orthology, IEA based on Act57B (Dme), Act88F (Dme)
- ACTC1 (actin alpha cardiac muscle 1): implicated, IAGP
- ACTG1 (actin gamma 1): implicated via orthology, IEA based on Act57B (Dme), Act88F (Dme)
